Organism: Homo sapiens
Source: Harmonizome dataset GeneRIF Biological Term Annotations
Set type: biological term
Association: gene-biological term associations from literature-supported statements describing functions of genes
Measurement: association by literature curation

Genes (363):
ABCC4, ABCG2, ACE2, ADAMTS5, ADIPOR1, ADIPOR2, ADM, AGR2, AGT, AIMP1, AKAP13, AKR1B1, AKT1, ALPL, AMH, AMHR2, ANG, ANGPT1, ANGPT2, ANGPTL1, ANXA1, ANXA2, APOD, APOE, AQP2,
AR, AREG, BAG1, BAX, BCL2, BCL2L1, BDNF, BIRC5, BMP2, BMP7, BRAF, BSG, C2CD4B, CADM1, CALCRL, CAPN1, CASR, CAT, CCL17, CCL19, CCL2, CCL20, CCL5, CCN1, CCN2,
CCND1, CCR3, CD24, CD276, CD40, CD44, CD80, CD86, CDH1, CDH2, CDKN1A, CDKN1B, CDKN1C, CDKN2A, CEACAM1, CFL1, CFTR, CGA, CGRRF1, CIRBP, CLDN3, CLDN4, CLU, CNR1, CNR2,
CORIN, CRH, CRIPTO, CRISP3, CSF2, CTNNB1, CTSB, CTSD, CTSG, CX3CL1, CX3CR1, CXCL1, CXCL10, CXCL11, CXCL12, CXCL14, CXCL2, CXCL8, CXCR1, CXCR2, CXCR3, CXCR4, CYP19A1, CYP27B1, CYP2D6,
CYP3A4, CYP3A7, DEFB103B, DEFB4A, DFFA, DIRAS3, DKK1, DNMT1, DNMT3A, DNMT3B, DRD2, EBAG9, ECE1, EDNRA, EGF, EGFR, EIF4EBP1, ELAVL1, EP300, EPO, EPOR, ERRFI1, ERVW-1, ESR1, ESR2,
ETS2, EZH2, EZR, F2RL1, F3, FAAH, FASLG, FGFR2, FHIT, FLT1, FLT4, FN1, FOS, FOXO1, FOXP1, FOXP3, FUT1, FUT2, GAB1, GATA4, GDF15, GHRL, GHSR, GJA1, GPER1,
GREM1, GSK3B, H19, HABP2, HGF, HIF1A, HLA-G, HNF1B, HOXA10, HOXA11, HP, HPSE, HSD17B2, HSPA5, HTRA1, HTRA3, IGF2, IGF2BP3, IGFBP1, IL10, IL11, IL11RA, IL15, IL1R2, IL1RAP,
IL2, IL22, IL6, IL6ST, INHBA, INHBB, INS, INSR, IRF1, ITGA1, ITGAV, ITGB1, ITGB3, KDR, KIR2DL3, KIR2DL4, KIR3DL1, KLF11, KLF9, KRT13, LAMC2, LEP, LEPR, LGALS1, LGALS3,
LGALS7, LHCGR, LHX1, LIF, LIFR, LIMS1, LOXL1, LPAR1, LPAR3, LTF, MAPK1, MAPK3, MAPK8, MAS1, MCL1, MEIS1, MEIS2, MET, MFAP2, MFAP5, MIF, MIR30B, MIR30D, MIR494, MKI67,
MLH1, MME, MMP1, MMP14, MMP2, MMP24, MMP3, MMP9, MSH2, MSH6, MSI1, MUC1, MUC16, MUC4, MYO1A, NACC1, NCOA1, NCOA2, NCR1, NDRG1, NECTIN3, NECTIN4, NEWENTRY, NFKB1, NFKBIA,
NGF, NGFR, NKX2-1, NODAL, NOS3, NOTCH1, NPM1, NRP1, NTF3, NTRK1, NTRK2, NUDT9, OLFM4, ORAI1, P2RX7, PAEP, PAX2, PCSK5, PDCD4, PDGFA, PGR, PGRMC2, PHGDH, PI3, PIK3CG,
PLAU, PLAUR, PLXNB1, POSTN, POU5F1, PROK1, PROM1, PTEN, PTGER2, PTGIR, PTGS1, PTGS2, PTK2, RELA, RHOC, RUNX3, RXFP1, S100A11, S100A4, S100P, SCGB1A1, SDC2, SELL, SERPINB5, SERPINE1,
SERPINE2, SERPINF1, SGK1, SGMS1, SHH, SKP2, SLC24A3, SLC2A1, SLC2A4, SMAD7, SMO, SMPD3, SOX2, SP1, SPP1, SRD5A2, STMN1, STS, SUFU, TAGLN, TEK, TERT, TFF3, TGFB1, TGFB1I1,
TGFB2, TGFB3, TGM2, THBS1, THRA, THRB, TIMP2, TLR2, TLR3, TLR4, TLR9, TNFRSF10A, TNFRSF10B, TNFRSF10C, TNFRSF10D, TNFRSF12A, TNFRSF1B, TNFSF12, TP53, TRO, TRPV1, TSHR, TTF1, TXN, TXNIP,
TYMP, UCHL1, UCN, UGCG, UGT1A1, URI1, VDR, VEGFA, VEGFC, VHL, WNT4, WT1, WWTR1

Gene set: endometrium
